Organism: Homo sapiens
Source: Gene Ontology annotations
Aspect: biological process
Evidence codes: IBA biological aspect of ancestor; IC inferred by curator; IEA electronic annotation; ISS sequence or structural similarity; TAS traceable author statement

Genes annotated directly (8):
- GFPT2 (glutamine--fructose-6-phosphate transaminase 2): involved in, TAS PMID:10198162; IEA
- ADGRF5 (adhesion G protein-coupled receptor F5): involved in, IBA
- LEPR (leptin receptor): involved in, TAS PMID:9537324
- ADRB3 (adrenoceptor beta 3): involved in, TAS PMID:1718744
- MRAP2 (melanocortin 2 receptor accessory protein 2): involved in, ISS; IEA
- PID1 (phosphotyrosine interaction domain containing 1): involved in, IC PMID:20165904
- LEP (leptin): involved in, TAS PMID:9537324; IBA; IEA
- GFPT1 (glutamine--fructose-6-phosphate transaminase 1): involved in, TAS PMID:1460020; IEA

Further genes annotated to more specific terms (39):
PGM2, RB1CC1, PRKAG2, GYG1, PYGB, EPM2A, UGP2, GAA, PER2, PHKB, NR1D1, PHKG2, WIPI1, ACADM, NHLRC1, ATG12, ATG2A, ATG2B, AKR1E2, STBD1, GYG2, PHKA2, PYGM, WDR45, G6PC1,
AGL, ATG3, WIPI2, WDR45B, GYS2, GYS1, PPP1R3C, PYGL, GSK3B, GABARAPL1, GBE1, PGM1, PHKG1, PHKA1

GO term: energy reserve metabolic process
The chemical reactions and pathways by which a cell derives energy from stored compounds such as fats or glycogen.
Identifier: GO:0006112
Synonyms: energy reserve metabolism
Parent terms: is a energy derivation by oxidation of organic compounds
Child terms with annotated genes: glycogen metabolic process (39)
